Organism: Mus musculus
Source: Enrichr library MGI Mammalian Phenotype 2017
Set type: genes associated with a phenotype

Genes (54):
- Abcb1b (ATP-binding cassette, sub-family B member 1B)
- Ash1l (ASH1 like histone lysine methyltransferase)
- Avpr1a (arginine vasopressin receptor 1A)
- B3gnt5 (UDP-GlcNAc:betaGal beta-1,3-N-acetylglucosaminyltransferase 5)
- C10ORF99
- Ccr1 (C-C motif chemokine receptor 1)
- Ccr7 (C-C motif chemokine receptor 7)
- Cd22 (CD22 antigen)
- Ch25h (cholesterol 25-hydroxylase)
- Cyld (CYLD lysine 63 deubiquitinase)
- Dlk1 (delta like non-canonical Notch ligand 1)
- Efhd2 (EF hand domain containing 2)
- Fasl (Fas ligand)
- Fas (Fas cell surface death receptor)
- Fcgr2b (Fc receptor, IgG, low affinity IIb)
- Flg (filaggrin)
- Hsd17b11 (hydroxysteroid (17-beta) dehydrogenase 11)
- Igha (immunoglobulin heavy constant alpha)
- Ighm (immunoglobulin heavy constant mu)
- Ikzf3 (IKAROS family zinc finger 3)
- Il10 (interleukin 10)
- Il13 (interleukin 13)
- Il13ra2 (interleukin 13 receptor, alpha 2)
- Il2 (interleukin 2)
- Il2ra (interleukin 2 receptor, alpha chain)
- Il4 (interleukin 4)
- Il4ra (interleukin 4 receptor, alpha)
- Il6 (interleukin 6)
- Il6st (interleukin 6 signal transducer)
- Inpp5d (inositol polyphosphate-5-phosphatase D)
- Jak1 (Janus kinase 1)
- Lck (lck proto-oncogene, Src family tyrosine kinase)
- Map3k8 (mitogen-activated protein kinase kinase kinase 8)
- Nfatc1 (nuclear factor of activated T cells, cytoplasmic, calcineurin dependent 1)
- Nfkb2 (nuclear factor of kappa light polypeptide gene enhancer in B cells 2, p49/p100)
- Nipal3 (NIPA-like domain containing 3)
- Nos2 (nitric oxide synthase 2, inducible)
- Pdcd1lg2 (programmed cell death 1 ligand 2)
- Pkn1 (protein kinase N1)
- Ptpn22 (protein tyrosine phosphatase, non-receptor type 22 (lymphoid))
- Ptprc (protein tyrosine phosphatase receptor type C)
- Rel (Rel proto-oncogene, NFKB subunit)
- Ro60 (Ro60, Y RNA binding protein)
- Siae (sialic acid acetylesterase)
- Stat6 (signal transducer and activator of transcription 6)
- Tank (TRAF family member-associated Nf-kappa B activator)
- Tcirg1 (T cell, immune regulator 1, ATPase, H+ transporting, lysosomal V0 protein A3)
- Timd4 (T cell immunoglobulin and mucin domain containing 4)
- Tlr8 (toll-like receptor 8)
- Tnfrsf21 (tumor necrosis factor receptor superfamily, member 21)
- Tnfrsf9 (tumor necrosis factor receptor superfamily, member 9)
- Tnfsf10 (tumor necrosis factor (ligand) superfamily, member 10)
- Tnip1 (TNFAIP3 interacting protein 1)
- Tyrobp (TYRO protein tyrosine kinase binding protein)

Gene list: MP:0008500 increased IgG2a level
